Organism: Homo sapiens
Source: miEAA, NPInter mature

microRNAs (14):
hsa-miR-103a-2-5p hsa-miR-107 hsa-miR-1183 hsa-miR-1225-3p hsa-miR-1228-3p hsa-miR-15a-3p hsa-miR-15b-3p hsa-miR-16-1-3p hsa-miR-183-3p hsa-miR-195-3p hsa-miR-424-3p hsa-miR-497-3p hsa-miR-588 hsa-miR-922

microRNA set: GYPC
